zygote elongation
Xenopus laevis, Gene Ontology annotations

The process in which the zygote irreversibly increases in size in one dimension after fertilization. An example of such a process is found in Arabidopsis thaliana.

Identifier: GO:0080159
Parent terms: is a unidimensional cell growth; is a embryonic morphogenesis
Aspect: biological process
Evidence codes: IMP mutant phenotype

Genes annotated directly (1):
- fgf4.L (fibroblast growth factor 4 (heparin secretory transforming protein 1, Kaposi sarcoma oncogene) L homeolog): acts upstream of or within, IMP PMID:11880340
